GO0030295 protein kinase activator activity
Homo sapiens, miEAA, miRWalk GO mature

microRNAs (32):
hsa-let-7b-5p, hsa-let-7e-5p, hsa-let-7g-5p, hsa-miR-100-5p, hsa-miR-130b-3p, hsa-miR-141-3p, hsa-miR-142-3p, hsa-miR-148a-3p, hsa-miR-148b-3p, hsa-miR-155-5p, hsa-miR-17-5p, hsa-miR-181d-5p, hsa-miR-18a-3p, hsa-miR-192-5p, hsa-miR-193b-3p, hsa-miR-195-5p, hsa-miR-215-5p, hsa-miR-22-3p, hsa-miR-26b-5p, hsa-miR-296-3p, hsa-miR-30b-5p, hsa-miR-328-3p, hsa-miR-335-5p, hsa-miR-375-3p, hsa-miR-425-5p,
hsa-miR-451a, hsa-miR-652-3p, hsa-miR-877-3p, hsa-miR-877-5p, hsa-miR-92a-3p, hsa-miR-93-5p, hsa-miR-96-5p
